# negative regulation of ATP-dependent activity

Organism: Rattus norvegicus
Source: Gene Ontology annotations
Aspect: biological process
Evidence codes: ISS sequence or structural similarity

Any process that stops or reduces the rate of an ATP-dependent activity.

Genes annotated directly (1):
- Tnnt2 (troponin T2, cardiac type): involved in, ISS

Further genes annotated to more specific terms (2):
- Pln (phospholamban)
- Sln (sarcolipin)

Identifier: GO:0032780
Synonyms: down regulation of ATPase activity; down-regulation of ATPase activity; downregulation of ATPase activity; negative regulation of adenosinetriphosphatase activity; negative regulation of ATPase activity
Parent terms: is a regulation of ATP-dependent activity; is a negative regulation of molecular function
Child terms with annotated genes: negative regulation of ATPase-coupled calcium transmembrane transporter activity (2)
